GO term: regulation of protein export from nucleus
Species: Sus scrofa
Database: Gene Ontology annotations
Description: Any process that modulates the frequency, rate or extent of the directed movement of proteins from the nucleus to the cytoplasm.
Identifier: GO:0046825
Synonyms: regulation of protein export from cell nucleus; regulation of protein export out of nucleus; regulation of protein transport from nucleus to cytoplasm; regulation of protein-nucleus export
Parent terms: is a regulation of intracellular protein transport; is a regulation of nucleocytoplasmic transport
Regulates: regulates protein export from nucleus
Child terms with annotated genes: negative regulation of protein export from nucleus (3); positive regulation of protein export from nucleus (9)
Aspect: biological process
Evidence codes: IBA biological aspect of ancestor; IEA electronic annotation; IMP mutant phenotype

Genes annotated directly (4):
- FRAT1 (FRAT regulator of WNT signaling pathway 1): involved in, IEA
- IL4 (interleukin 4): involved in, IMP (has input FOXO1) PMID:24280217
- PTPN14 (protein tyrosine phosphatase non-receptor type 14): involved in, IEA
- UHMK1 (U2AF homology motif kinase 1): involved in, IBA; IEA

Further genes annotated to more specific terms (12):
- BAG3 (BAG cochaperone 3)
- BARD1 (BRCA1 associated RING domain 1)
- EMD (emerin)
- FAM76B (family with sequence similarity 76 member B)
- GAS6 (growth arrest specific 6)
- MLLT6 (MLLT6, PHD finger containing)
- PRP4K (pre-mRNA processing factor kinase PRP4K)
- RANGAP1 (Ran GTPase activating protein 1)
- RAPGEF3 (Rap guanine nucleotide exchange factor 3)
- SIRT6 (sirtuin 6)
- XPO4 (exportin 4)
- ZDHHC18 (zinc finger DHHC-type palmitoyltransferase 18)
